# GO0006497 protein lipidation

Organism: Mus musculus
Source: miEAA, miRWalk GO mature

microRNAs (9):
mmu-miR-17-5p, mmu-miR-223-3p, mmu-miR-26a-5p, mmu-miR-301b-3p, mmu-miR-33-5p, mmu-miR-340-5p, mmu-miR-425-5p, mmu-miR-758-3p, mmu-miR-9-5p
